# nci-h23 cell

Organism: Homo sapiens
Source: Harmonizome dataset TISSUES Text-mining Tissue Protein Expression Evidence Scores
Set type: tissue
Association: protein-tissue associations from automated text-mining of biomedical literature
Measurement: association by text-mining

Human lung adenocarcinoma, non-small cell lung cancer cell line. (BRENDA Tissue and Enzyme Source Ontology, BTO_0003238)

Genes (7):
SCGB3A1, TBXAS1, BAX, BIRC5, PTEN, AKT1, CCND1
